anti-neutrophil cytoplasmic antibody-associated vasculitis;
Homo sapiens, Harmonizome dataset GAD Gene-Disease Associations

Set type: disease
Association: gene-disease associations curated from genetic association studies
Measurement: genetic association by data aggregation from genome-wide association and other genetic association studies

Genes (10):
- CTLA4 (cytotoxic T-lymphocyte associated protein 4)
- CD226 (CD226 molecule)
- ERBB3 (erb-b2 receptor tyrosine kinase 3)
- SH2B3 (SH2B adaptor protein 3)
- IFIH1 (interferon induced with helicase C domain 1)
- CYP27B1 (cytochrome P450 family 27 subfamily B member 1)
- IL2 (interleukin 2)
- CLEC16A (C-type lectin domain containing 16A)
- PTPN22 (protein tyrosine phosphatase non-receptor type 22)
- PTPN2 (protein tyrosine phosphatase non-receptor type 2)
